RP11-145G20.1
Homo sapiens, miEAA, NPInter mature

microRNAs (3):
hsa-miR-374a-3p, hsa-miR-374b-3p, hsa-miR-410-3p
